# PD084121

Organism: Homo sapiens
Source: Probes & Drugs

Targets (8):
- FLT1 (fms related receptor tyrosine kinase 1): cellular pActivity 4.29
- FLT3 (fms related receptor tyrosine kinase 3): cellular pActivity 6.48
- FLT4 (fms related receptor tyrosine kinase 4): biochemical pActivity 5.85
- KDR (kinase insert domain receptor): cellular pActivity 6.0
- KIT (KIT proto-oncogene, receptor tyrosine kinase): biochemical pActivity 5.89
- MAP2K1 (mitogen-activated protein kinase kinase 1): cellular pActivity 4.66
- PDGFRA (platelet derived growth factor receptor alpha): biochemical pActivity 7.57
- PDGFRB (platelet derived growth factor receptor beta): cellular pActivity 5.04
